# autistic disorder (part 2 of 2)

Organism: Mus musculus
Source: Rat Genome Database disease ontology annotations
Evidence codes: IAGP association of genotype and phenotype; IEP expression pattern; IMP mutant phenotype; ISO sequence orthology

An autism spectrum disorder that is characterized by symptoms across all three symptom domains (communication, social, restricted repetitive interests and behaviors), delayed language development, and symptom onset prior to age 3 years.

Genes annotated directly, continued:
- Mettl23: ISO from ClinVar PMID:25741868
- Mfsd8: ISO from ClinVar PMID:25741868
- Mid1 (midline 1): ISO from ClinVar PMID:28492532
- Mif: ISO from CTD PMID:18676531
- Mink1: ISO from ClinVar PMID:25741868
- Mir106b: ISO from CTD PMID:20374639
- Mir188: ISO from ClinVar PMID:21681106
- Mir23a: ISO from CTD PMID:20374639
- Mir374b: ISO from ClinVar PMID:21681106
- Mkrn3: ISO from ClinVar PMID:21681106
- Mmachc: ISO from ClinVar PMID:16311595
- Mmp20: ISO from ClinVar PMID:15744043
- Mocs1: ISO from ClinVar PMID:25741868
- Mpi: ISO from ClinVar PMID:28492532
- Mpo: ISO from ClinVar PMID:15108282
- Mrpl3: ISO from ClinVar PMID:28492532
- Mrtfb: ISO from ClinVar PMID:25741868
- Msl2: ISO from ClinVar PMID:25741868
- Msl3 (MSL complex subunit 3): ISO from ClinVar PMID:25741868
- Msra (methionine sulfoxide reductase A): ISO from ClinVar PMID:21681106
- mt-Co1: ISO from ClinVar; ISO from ClinVar PMID:15647368
- mt-Cytb: ISO from ClinVar PMID:10502593
- mt-Te: ISO from ClinVar PMID:28027978
- mt-Tl1: ISO from ClinVar PMID:10356136; ISO from ClinVar PMID:10799437
- mt-Tt: ISO from ClinVar PMID:31965079
- mt-Ty: ISO from ClinVar PMID:11071502
- Mtf1: ISO from CTD PMID:15446388
- Mtfmt: ISO from ClinVar PMID:21907147
- Mthfr: ISO from CTD PMID:19267885; ISO from ClinVar PMID:28492532
- Mtor: ISO from ClinVar PMID:23636326
- Mtr: susceptibility, ISO PMID:19440165
- Mvk: ISO from ClinVar PMID:16835861
- Mycbp2: ISO from ClinVar PMID:25741868
- Mycn: ISO from ClinVar PMID:25741868
- Myh11: ISO from ClinVar PMID:25741868
- Myh14: ISO from ClinVar PMID:25741868
- Myo15a (myosin XVA): ISO from ClinVar PMID:17546645
- Myo18b: ISO from ClinVar PMID:25741868
- Myo1d: ISO from CTD PMID:17376794
- Myo7a: ISO from ClinVar PMID:15121790
- Myt1l: ISO from ClinVar PMID:25741868
- Naa10: ISO from ClinVar PMID:25741868
- Naa15: ISO from ClinVar PMID:25741868
- Naglu: ISO from ClinVar PMID:20040070
- Nags: ISO from ClinVar PMID:15050968
- Nav3: ISO from CTD PMID:35982159
- Nbea: ISO from CTD PMID:12746398; ISO from ClinVar PMID:21681106
- Ncam2: ISO from ClinVar PMID:25741868
- Nckap1: ISO from ClinVar PMID:25741868
- Ndn: ISO from ClinVar PMID:25741868
- Ndufaf3: ISO from ClinVar PMID:25741868
- Ndufs7: ISO from ClinVar PMID:25741868
- Ndufv1: ISO from ClinVar PMID:25741868
- Nexmif: ISO from ClinVar PMID:25741868
- Nf1: ISO from ClinVar PMID:10678181; ISO from CTD PMID:15389774 | susceptibility, ISO PMID:15389774
- Ngly1: ISO from ClinVar PMID:28492532
- Ninl (ninein-like): ISO from ClinVar PMID:21681106
- Nlgn1: ISO from CTD PMID:19404257; ISO from ClinVar PMID:25741868 | susceptibility, ISO from OMIM
- Nlgn2: ISO from ClinVar PMID:25741868
- Nlgn3: ISO from CTD PMID:12669065; ISO from ClinVar PMID:12669065; ISO from ClinVar PMID:25741868 | susceptibility, ISO from OMIM
- Nlrp3: ISO from ClinVar PMID:11687797
- Nmnat1: ISO from ClinVar PMID:20301475
- Nos2: ISO from CTD PMID:18563708
- Notch1: ISO from ClinVar PMID:28492532
- Notch3 (notch 3): ISO from ClinVar PMID:26467025
- Npas2: ISO from CTD PMID:17264841
- Nprl3: ISO from ClinVar PMID:28492532
- Nr3c2: ISO from ClinVar PMID:21681106
- Nrcam: ISO from CTD PMID:17106428
- Nrp2: ISO from CTD PMID:17427189
- Nrxn1 (neurexin I): ISO from CTD PMID:17322880; ISO from ClinVar PMID:21288692
- Nrxn2: ISO from ClinVar PMID:21424692
- Nrxn3: ISO from ClinVar PMID:25741868
- Nsd1: ISO from ClinVar PMID:12464997; ISO from CTD PMID:18001468
- Nsd2: ISO from ClinVar PMID:25741868
- Nsun2: ISO from ClinVar PMID:17576681
- Ntf3: ISO from CTD PMID:16289943
- Ntf5: ISO from CTD PMID:11357950
- Ntrk1: ISO from ClinVar PMID:25741868
- Ntrk2: ISO from CTD PMID:20662941; ISO PMID:20662941
- Nucleolin: ISO from ClinVar PMID:25741868
- Nus1 (NUS1 dehydrodolichyl diphosphate synthase subunit): ISO from ClinVar PMID:25741868
- Ogt: ISO from ClinVar PMID:12724313
- Opa1: ISO from ClinVar PMID:11017079; ISO from ClinVar PMID:20157015
- Ophn1 (oligophrenin 1): ISO from ClinVar PMID:12807966
- Otc: ISO from ClinVar PMID:25433810
- Otx2: ISO from ClinVar PMID:22715480
- Oxt: ISO from CTD PMID:15288368
- Oxtr: ISO from CTD PMID:15288368
- Pafah1b1: ISO from ClinVar PMID:25741868
- Pah: ISO from ClinVar PMID:10479481
- Pak1 (p21 (RAC1) activated kinase 1): ISO from ClinVar PMID:25741868
- Pak3: ISO from ClinVar PMID:25741868
- Pask: ISO from CTD PMID:19365831
- Pax6: ISO from CTD PMID:18322702; ISO PMID:21203536
- Pccb: ISO from ClinVar PMID:28492532
- Pcdh10: ISO from CTD PMID:18621663
- Pcdh15: ISO from ClinVar PMID:21681106
- Pcgf2: ISO from ClinVar PMID:25533962; ISO from ClinVar PMID:25741868
- Pcnt (pericentrin (kendrin)): ISO from ClinVar PMID:28492532
- Pde4a: ISO from CTD PMID:18090323
- Pde4b: ISO from CTD PMID:18090323
- Pecam1: ISO from CTD PMID:17509538; ISO PMID:22717029
- Per1: ISO from CTD PMID:17264841
- Pex1: ISO from ClinVar PMID:10384394
- Pgap2 (post-GPI attachment to proteins 2): ISO from ClinVar PMID:25741868
- Pgap3: ISO from ClinVar PMID:24439110
- Phip: ISO from ClinVar PMID:25741868
- Pi4k2b: ISO from ClinVar PMID:25741868
- Pigg: ISO from ClinVar PMID:25741868
- Pign: ISO from ClinVar PMID:24253414
- Pigo: ISO from ClinVar PMID:25741868
- Pik3cd (phosphatidylinositol-4,5-bisphosphate 3-kinase catalytic subunit delta): ISO from ClinVar PMID:28492532
- Pik3cg: ISO from CTD PMID:14627686; ISO PMID:14627686
- Pitx1: ISO from CTD PMID:18053270
- Pkd2: ISO from ClinVar PMID:25741868
- Pkhd1: ISO from ClinVar PMID:25741868
- Pkp2: ISO from ClinVar PMID:15489853
- Pla2g4a: ISO from CTD PMID:15301788
- Pla2g6: ISO from ClinVar PMID:16783378
- Pla2r1: ISO from ClinVar PMID:18414213
- Plaur: ISO from CTD PMID:19360663
- Pld5: ISO from CTD PMID:20663923
- Plxna1: ISO from ClinVar PMID:25741868
- Plxna2: ISO from ClinVar PMID:25741868
- Plxna3: ISO from ClinVar PMID:25741868
- Pms2: ISO from ClinVar PMID:16199547
- Pnpo: ISO from ClinVar PMID:17216302
- Poc5 (POC5 centriolar protein): ISO from ClinVar PMID:25642776
- Pof1b: ISO from ClinVar PMID:21681106
- Pole: ISO from ClinVar PMID:28492532
- Polg: ISO from ClinVar PMID:11431686; ISO from ClinVar PMID:18156159
- Pomc: ISO from CTD PMID:8570775
- Pomt1: ISO from ClinVar PMID:23894383
- Pon1: ISO from CTD PMID:16027737
- Pou6f2: ISO from CTD PMID:20663923
- Ppp1r3f (protein phosphatase 1, regulatory subunit 3F): ISO from ClinVar PMID:25741868
- Ppp2r1a: ISO from ClinVar PMID:28492532
- Ppp2r5d: ISO from ClinVar PMID:25533962; ISO from ClinVar PMID:25741868
- Ppp3ca: ISO from ClinVar PMID:25741868
- Prf1: ISO from CTD PMID:18762240
- Prkcb: ISO from CTD PMID:16027742
- Prkci: ISO from CTD PMID:20957522
- Prkn: ISO from CTD PMID:19404257; ISO from ClinVar PMID:21681106
- Prl: ISO from CTD PMID:18207134
- Prlr: ISO from CTD PMID:18207134
- Prpf19: ISO from ClinVar PMID:25741868
- Prr12: ISO from ClinVar PMID:25741868
- Prtg: ISO from ClinVar PMID:25741868
- Psmd11: ISO from ClinVar PMID:25741868
- Psmd12: ISO from ClinVar PMID:25741868
- Psmd14: ISO from ClinVar PMID:18414213
- Psph (phosphoserine phosphatase): ISO from ClinVar PMID:14673469
- Ptchd1: ISO from ClinVar PMID:20844286; ISO from CTD PMID:21091464 | susceptibility, ISO from OMIM
- Pten: ISO from ClinVar PMID:10076877; ISO from ClinVar PMID:10848731; ISO from ClinVar PMID:10866302; 2 more
- Ptgs2: ISO from CTD PMID:18579107
- Ptk2: ISO from ClinVar PMID:25741868
- Ptpn23: ISO from ClinVar PMID:28492532
- Ptprt: ISO from ClinVar PMID:21681106
- Pura: ISO from ClinVar PMID:28492532
- Pus7: ISO from ClinVar PMID:25741868
- Qars1: ISO from ClinVar PMID:28492532
- Qrich1 (glutamine-rich 1): ISO from ClinVar PMID:25741868
- Rab11fip5: ISO from CTD PMID:18384058
- Rab39b: ISO from CTD PMID:20159109; ISO from ClinVar PMID:25741868
- Rab5c: ISO from ClinVar PMID:25741868
- Rabgap1: ISO from ClinVar PMID:25741868
- Rac1: ISO from ClinVar PMID:25741868
- Raf1: ISO from ClinVar PMID:25741868
- Rai1: ISO from ClinVar PMID:25741868
- Ranbp2: ISO from ClinVar PMID:28492532
- Rapgef4 (Rap guanine nucleotide exchange factor (GEF) 4): ISO PMID:14593429
- Rarb (retinoic acid receptor, beta): ISO from ClinVar PMID:25741868
- Rbbp5: ISO from ClinVar PMID:25741868
- Rbbp7: ISO from ClinVar PMID:21681106
- Rbfox1: ISO from CTD PMID:17503474; ISO from ClinVar PMID:21681106
- Reep3: ISO from CTD PMID:17290275
- Reln: ISO from CTD PMID:11317216; ISO PMID:15820235; ISO from ClinVar PMID:25741868 | susceptibility, ISO PMID:11317216; ISO PMID:20436377
- Rfx7: ISO from ClinVar PMID:25741868
- Rhoa: ISO from ClinVar PMID:25741868
- Rhobtb2: ISO from ClinVar PMID:25741868
- Rhox10 (reproductive homeobox 10): ISO from ClinVar PMID:21681106
- Rims1: ISO from CTD PMID:25961944
- Ripk1: ISO from ClinVar PMID:25741868
- Rlbp1: ISO from ClinVar PMID:11453974
- Rlim: ISO from ClinVar PMID:25735484
- Rnaseh2a: ISO from ClinVar PMID:21454563
- Rnaseh2b: ISO from ClinVar PMID:16845400
- Rnf135: ISO from ClinVar PMID:17632510
- Rnf8: ISO from CTD PMID:18621663
- Robo1: ISO from ClinVar; ISO from CTD PMID:18270976
- Robo2: ISO from CTD PMID:18270976
- Robo3: ISO from CTD PMID:18270976
- Robo4: ISO from CTD PMID:18270976
- Rock1: ISO from ClinVar PMID:25741868
- Rora: ISO from CTD PMID:20375269
- Rpe65: ISO from ClinVar PMID:32581362
- Rpl10: ISO from CTD PMID:16940977; ISO from ClinVar PMID:25741868 | susceptibility, ISO from OMIM
- Rpp25 (ribonuclease P/MRP 25 subunit): ISO PMID:20632321
- Rps6ka3: ISO from ClinVar PMID:25741868
- Rtn4ip1: ISO from ClinVar PMID:28492532
- Rttn: ISO from ClinVar PMID:28492532
- Rusc2: ISO from ClinVar PMID:25741868
- Ryr1: ISO from ClinVar PMID:25741868
- Ryr3: ISO from ClinVar PMID:10664581
- Sacs: ISO from ClinVar PMID:18465152
- Sart3: ISO from ClinVar PMID:37296101
- Satb2: ISO from ClinVar PMID:17377962
- Sbds: ISO from ClinVar PMID:12496757
- Sbf2: ISO from ClinVar PMID:28492532
- Scaf1: ISO from CTD PMID:35982159
- Scamp5: ISO from CTD PMID:20071347
- Scaper: ISO from ClinVar PMID:25741868
- Scarb2: ISO from ClinVar PMID:25741868
- Scn11a (sodium channel, voltage-gated, type XI, alpha): ISO from ClinVar PMID:25741868
- Scn1a: ISO from ClinVar PMID:11254445
- Scn1b: ISO from ClinVar PMID:25741868
- Scn2a: ISO from ClinVar PMID:12620097; ISO from CTD PMID:35982159
- Scn3a: ISO from ClinVar PMID:25741868
- Scn4a: ISO from ClinVar PMID:1310898
- Scn5a: ISO from ClinVar PMID:12106943
- Scn7a: ISO from ClinVar; ISO from CTD PMID:18621663
- Scn8a: ISO from ClinVar PMID:25741868
- Scn9a: ISO from ClinVar PMID:16199547
- Sct: ISO from CTD PMID:12732234
- Sdha: ISO from ClinVar PMID:20484225
- Sdhc (succinate dehydrogenase complex, subunit C, integral membrane protein): ISO from ClinVar PMID:11062460
- Selenon: ISO from ClinVar PMID:17576681
- Sema5a: ISO from ClinVar; ISO from CTD PMID:17028446
- Serpine1: ISO from CTD PMID:19360663
- Setbp1: ISO from ClinVar PMID:16199547
- Setd1a: ISO from ClinVar PMID:25741868
- Setd2: ISO from ClinVar PMID:25741868
- Setd5: ISO from ClinVar PMID:24680889
- Setdb1: susceptibility, ISO PMID:23055267
- Sez6l: ISO from ClinVar PMID:25741868
- Sez6l2: ISO from CTD PMID:19242545
- Sgsh (N-sulfoglucosamine sulfohydrolase (sulfamidase)): ISO from ClinVar PMID:25741868
- Sh2b1: ISO from ClinVar PMID:25741868
- Sh3kbp1: ISO from ClinVar PMID:21681106
- Shank1: ISO from CTD PMID:18272690; ISO from ClinVar PMID:25741868
- Shank2: ISO from CTD PMID:20473310; ISO from ClinVar PMID:20473310 | susceptibility, ISO from OMIM
- Shank3: ISO from CTD PMID:18621663; ISO from ClinVar PMID:25188300
- Sin3a: ISO from ClinVar PMID:25741868
- Ski: ISO from ClinVar PMID:28492532
- Slc12a2: ISO from ClinVar PMID:25741868
- Slc12a3: ISO from ClinVar PMID:12112667
- Slc16a2: ISO from ClinVar PMID:25741868
- Slc17a5: ISO from ClinVar PMID:24767253
- Slc18a2: ISO from ClinVar PMID:25741868
- Slc19a1: ISO from CTD PMID:16917939
- Slc19a3 (solute carrier family 19, member 3): ISO from ClinVar PMID:23423671
- Slc1a3: ISO from CTD PMID:11706102
- Slc1a4: ISO from ClinVar PMID:25741868
- Slc22a5: ISO from ClinVar PMID:12210323; ISO from ClinVar PMID:23430869
- Slc25a12: ISO from CTD PMID:15056512 | susceptibility, ISO PMID:15056512
- Slc26a4: ISO from ClinVar PMID:11317356
- Slc29a3: ISO from ClinVar PMID:17461801
- Slc35a2: ISO from ClinVar PMID:25741868
- Slc40a1: ISO from CTD PMID:15446388
- Slc4a10: ISO from ClinVar PMID:18414213
- Slc6a1: ISO from ClinVar PMID:22495306
- Slc6a4: ISO PMID:11920155; ISO from CTD PMID:16721604
- Slc6a8: ISO from ClinVar PMID:15154114; ISO from CTD PMID:18461508
- Slc9a9: ISO from CTD PMID:18621663; ISO from ClinVar PMID:18621663 | susceptibility, ISO from OMIM
- Smad3: ISO from ClinVar PMID:25741868
- Smad4: ISO from ClinVar PMID:22158539
- Smarca4: ISO from ClinVar PMID:25741868
- Smarce1: ISO from ClinVar PMID:28492532
- Sncb: ISO from ClinVar PMID:15365127
- Snd1 (staphylococcal nuclease and tudor domain containing 1): ISO from CTD PMID:20442744
- Snord64: ISO from ClinVar PMID:21681106
- Snrpn: ISO from CTD; ISO from ClinVar PMID:21681106
- Sntg2: ISO from CTD PMID:17292328
- Snx27: ISO from ClinVar PMID:28492532
- Son: ISO from ClinVar PMID:25741868
- Sos1: ISO from ClinVar PMID:25741868
- Sos2: ISO from ClinVar PMID:28492532
- Sox11: ISO from ClinVar PMID:25741868
- Sox5 (SRY (sex determining region Y)-box 5): ISO from ClinVar PMID:25741868
- Sox9: ISO from ClinVar PMID:25741868
- Spg11: ISO from ClinVar PMID:18079167
- Spred1: ISO from ClinVar PMID:19920235
- Sptan1: ISO from ClinVar PMID:25741868
- Sptbn1: ISO from ClinVar PMID:25741868
- Sptbn5: ISO from ClinVar PMID:25741868
- Srcap: ISO from ClinVar PMID:25741868
- Srd5a3: ISO from ClinVar PMID:20637498
- Srpk3: ISO from ClinVar PMID:25679214
- St8sia2: ISO from CTD PMID:20663923
- Stag2: ISO from ClinVar PMID:25741868
- Stat3: IMP PMID:19766327
- Stk11: ISO from ClinVar PMID:25741868
- Stk39: ISO from CTD PMID:18348195
- Stx1a: ISO from CTD PMID:18593506; ISO from ClinVar PMID:25741868
- Stx1b: ISO from ClinVar PMID:25741868
- Stxbp1: ISO from ClinVar PMID:18414213; ISO from ClinVar PMID:23708187
- Stxbp6: ISO from CTD PMID:20071347
- Surf1: ISO from ClinVar PMID:10443880
- Syn1: ISO from ClinVar PMID:15071120
- Syngap1: ISO from ClinVar; ISO from CTD PMID:20531469
- Syp: ISO from ClinVar PMID:25741868
- Syt1: ISO from ClinVar PMID:25741868
- Szt2: ISO from ClinVar PMID:25741868
- Taf1c: ISO from ClinVar; ISO from CTD PMID:20663923
- Taf4 (TATA-box binding protein associated factor 4): ISO from ClinVar PMID:10973244
- Tafazzin: ISO from ClinVar PMID:21681106
- Tanc2: ISO from ClinVar PMID:25741868
- Tango2: ISO from ClinVar PMID:25741868
- Tank: ISO from ClinVar PMID:18414213
- Taok1: ISO from ClinVar PMID:25741868
- Taok2: ISO from ClinVar PMID:25741868
- Tbc1d24: ISO from ClinVar PMID:24033266
- Tbcd: ISO from ClinVar PMID:25741868
- Tbl1x: ISO from ClinVar PMID:22050706
- Tbl1xr1: ISO from ClinVar PMID:28492532
- Tbr1: ISO from CTD; ISO from ClinVar PMID:25741868
- Tbx1: ISO from ClinVar PMID:16199547
- Tceal8: ISO from ClinVar PMID:21681106
- Tcf12: ISO from ClinVar PMID:25741868
- Tcf20: ISO from ClinVar PMID:25741868
- Tcf4: ISO from ClinVar PMID:25741868
- Tcf7l2: ISO from ClinVar PMID:25741868
- Tcn2: ISO from CTD PMID:16917939
- Tctn3: ISO from ClinVar PMID:25741868
- Tdo2: ISO from CTD PMID:14755447
- Tenm1: ISO from ClinVar PMID:23911319
- Tert: ISO from ClinVar PMID:28492532
- Tet3: ISO from ClinVar PMID:25741868
- Tfe3 (transcription factor E3): ISO from ClinVar PMID:21681106
- Tgfbr2: ISO from ClinVar PMID:17576681
- Tlk2 (tousled-like kinase 2 (Arabidopsis)): ISO from ClinVar; ISO from ClinVar PMID:25741868
- Tm4sf20: ISO from ClinVar PMID:19557438; ISO from ClinVar PMID:23810381
- Tmc1: ISO from ClinVar PMID:24033266
- Tmco1: ISO from ClinVar PMID:25741868
- Tmem184b: ISO from ClinVar PMID:25741868
- Tmem67: ISO from ClinVar PMID:25741868
- Tmie: ISO from ClinVar PMID:16389551
- Tmlhe: ISO from CTD; ISO from ClinVar PMID:25741868 | susceptibility, ISO from OMIM
- Tmprss2: ISO from ClinVar PMID:21681106
- Tmprss3: ISO from ClinVar PMID:11907649
- Tnf: treatment, ISO PMID:26418275
- Tnfrsf13b: ISO from ClinVar PMID:16007086
- Tnfrsf1b: ISO from CTD PMID:16139734
- Tnrc6b: ISO from ClinVar PMID:25741868
- Tnxb (tenascin XB): ISO from ClinVar PMID:25741868
- Tox2: ISO from ClinVar PMID:25741868
- Tph2: ISO from CTD PMID:15768392; ISO PMID:15768392
- Traf3: ISO from ClinVar PMID:28492532
- Trappc9 (trafficking protein particle complex 9): ISO from ClinVar PMID:2000476
- Trf (transferrin): ISO from CTD PMID:15363659
- Trio: ISO from ClinVar; ISO from ClinVar PMID:25741868
- Trp63: ISO from ClinVar PMID:10535733
- Trpm3 (transient receptor potential cation channel, subfamily M, member 3): ISO from ClinVar PMID:25741868
- Trps1: ISO from ClinVar PMID:11112658
- Trrap: ISO from ClinVar PMID:25741868
- Tsc1: ISO from CTD PMID:18067135
- Tsc2: ISO from ClinVar PMID:10205261; ISO from CTD PMID:14627686
- Ttc19: ISO from ClinVar PMID:25741868
- Tuba1a: ISO from ClinVar PMID:18414213
- Tubb5: ISO from ClinVar PMID:25741868
- Tusc3: ISO from ClinVar PMID:25741868
- Tyk2: ISO from CTD PMID:20957522
- Tyr: ISO from ClinVar PMID:16907708
- Ube2a: ISO from ClinVar PMID:20412111; ISO from ClinVar PMID:25741868
- Ube2h: ISO from CTD PMID:14639049
- Ube3a: ISO from CTD PMID:11543639
- Unc13a: ISO from ClinVar PMID:21681106
- Unc80: ISO from ClinVar PMID:28492532
- Upb1 (ureidopropionase, beta): ISO from CTD PMID:18853477; ISO from ClinVar PMID:28492532
- Ush2a: ISO from ClinVar PMID:10729113
- Usp9x: ISO from ClinVar PMID:25741868
- Vars1: ISO from ClinVar PMID:25741868
- Vars2: ISO from ClinVar PMID:25741868
- Vdr: ISO from ClinVar PMID:25741868
- Vip: ISO from CTD PMID:17521630
- Vldlr: ISO from CTD PMID:15820235; ISO PMID:15820235
- Vps13b: ISO from ClinVar PMID:15141358; ISO from ClinVar PMID:25741868
- Vps13d: ISO from ClinVar PMID:24776741
- Vwa8: ISO from CTD PMID:20663923
- Wac: ISO from ClinVar PMID:16199547
- Wdfy3: ISO from ClinVar PMID:25741868
- Wdfy4: ISO from CTD PMID:30559488
- Wdr45: ISO from ClinVar PMID:23176820
- Wdsub1 (WD repeat, SAM and U-box domain containing 1): ISO from ClinVar PMID:18414213
- Wfs1 (wolframin ER transmembrane glycoprotein): ISO from ClinVar PMID:12955714
- Wnk3: ISO from ClinVar PMID:25741868
- Wnt2: ISO from CTD PMID:11449391
- Xdh: ISO from CTD PMID:15205966
- Xpc: ISO from CTD PMID:9804340
- Xpo1: ISO from ClinVar PMID:25741868
- Xrcc4: ISO from ClinVar PMID:25741868
- Yars1: ISO from ClinVar PMID:25741868
- Zbtb18: ISO from ClinVar PMID:25741868
- Zbtb20 (zinc finger and BTB domain containing 20): ISO from ClinVar PMID:25741868
- Zfp292 (zinc finger protein 292): ISO from ClinVar PMID:25741868
- Zfp335: ISO from ClinVar; ISO from ClinVar PMID:25741868
- Zfp521: ISO from ClinVar PMID:25741868
- Zmiz1: ISO from ClinVar PMID:25741868
- Zmym2 (zinc finger, MYM-type 2): ISO from ClinVar PMID:25741868
- Zmynd11: ISO from CTD PMID:25217958; ISO from ClinVar PMID:25217958
- Zswim6: ISO from ClinVar PMID:28492532

Genes annotated directly: ISO from ClinVar (174):
Aars1, Aars2, Abca13, Abca4, Adcy2, Adgrf2, Agmo, Akap6, Akna, Ankk1, Ano10, Ap4m1, Arap1, Arx, Astn1, Atp2b1, B4galnt1, Baz2b, Brpf1, Cabp2, Camta1, Capn12, Capsl, Cenpe, Cnksr2,
Cpm, Crym, Csmd2, Ctnnd2, Dagla, Dennd1b, Dgkz, Dhx29, Dhx34, Dip2b, Dlg2, Dll1, Dnah8, Dnajc5, Dpp6, Drp2, Eef2, Efcab12, Eif3h, Eif4a2, Elmod3, Elp2, Enpep, Enpp6, Ephb1,
Erbb4, Erf, Fam53c, Faxdc2, Fgfr2, Foxn1, Gata3, Gfap, Gimap8, Gjc2, Gpr85, Grm5, Gspt2, Gtf2i, Hdac6, Hivep3, Htr2c, Ift122, Insr, Intu, Irf2bpl, Jade2, Kcnd2, Kcnk3, Kdm6b,
Kif16b, Lamb3, Lamc1, Lrp5, Lrpprc, Lrrc34, Ltbp4, Madd, Mageb4, Map2, Map2k1, Mboat7, Med23, Msn, mt-Co2, Mybbp1a, Nars1, Nars2, Ncor1, Ndufa12, Nedd4, Nfia, Nfib, Nr2f2, Nr4a2,
Nrk, Oxa1l, Pacs1, Pcdh19, Pdzd4, Pdzd7, Phactr1, Phf21a, Phf8, Pik3ap1, Pkd1l1, Plxnb3, Pnkp, Polr3b, Polr3g, Pou3f3, Ppil2, Ppp1r36, Ptpn4, Puf60, Rab42, Ranbp9, Rasal2, Rere, Rorb,
Rps23, Rragb, Rsrc2, Rufy3, Satb1, Scn10a, Set, Setd1b, Sgsm3, Shh, Sim1, Slamf7, Slc1a1, Slc2a1, Slc36a1, Slco1b2, Smarca2, Smarcc2, Smc1a, Snx25, Sorbs1, Sp9, Sptbn4, Srgap2, Ssxb5,
Stag1, Stard9, Syncrip, Taf1, Tecpr2, Tmem214, Tmem232, Tmem25, Tmigd3, Topors, Trank1, Trim3, Trip12, Tspoap1, Ubn2, Unc13b, Vrk2, Wasf1, Wdr90, Wdr93, Zeb2, Zfp185, Zfp469, Zfp711

Shown not to apply (4):
- Cntnap2 : no association, ISO PMID:23277129
- Foxp2 : no association, ISO PMID:12116195; ISO PMID:12655497; ISO PMID:15998549
- Reln : no association, ISO PMID:15048647
- Tph2 : no association, ISO PMID:16958027

Further genes annotated to more specific terms (6):
- Vamp2 (vesicle-associated membrane protein 2)
- Pdzd8 (PDZ domain containing 8)
- Nova2 (NOVA alternative splicing regulator 2)
- Micos13 (mitochondrial contact site and cristae organizing system subunit 13)
- Sftpa1 (surfactant associated protein A1)
- Bckdk (branched chain ketoacid dehydrogenase kinase)

Identifier: DOID:12849
Synonyms: autism; AUTISM WITH OR WITHOUT SEIZURES; autistic behavior; AUTISTIC DISORDER OF CHILDHOOD ONSET; autistic disorders; childhood autism
Parent terms: is a autism spectrum disorder
Child terms with annotated genes: adenylosuccinase lyase deficiency (1); Timothy syndrome (1); macrocephaly-autism syndrome (2); chromosome 16p11.2 deletion syndrome, 593-kb (1); branched-chain keto acid dehydrogenase kinase deficiency (1); intellectual disability-severe speech delay-mild dysmorphism syndrome (1); Intellectual Developmental Disorder with Autism and Macrocephaly (2); Neurodevelopmental Disorder with or without Autistic Features and/or Structural Brain Abnormalities (1); Intellectual Developmental Disorder with Autism and Dysmorphic Facies (1); Intellectual Developmental Disorder with Autism and Speech Delay (1); NEURODEVELOPMENTAL DISORDER WITH HYPOTONIA AND AUTISTIC FEATURES WITH OR WITHOUT HYPERKINETIC MOVEMENTS (1); NEURODEVELOPMENTAL DISORDER WITH LANGUAGE IMPAIRMENT, AUTISM, AND ATTENTION DEFICIT-HYPERACTIVITY DISORDER (1); Intellectual Developmental Disorder with Speech Delay, Autism, and Dysmorphic Facies (1)
